Organism: Mus musculus
Source: Mouse Genome Informatics, Mammalian Phenotype annotations of single-gene genotypes

Genes whose perturbation gives this phenotype (1):
- Polb (polymerase (DNA directed), beta): Polb<tm1a(KOMP)Wtsi>/Polb<tm1a(KOMP)Wtsi>

Phenotype: dorsal root ganglion hyperplasia
increase in the number of normal cells in normal arrangement in the dorsal root ganglion, typically resulting in increased size
Identifier: MP:0008491
Synonyms: dorsal root ganglia hyperplasia; DRG hyperplasia; hyperplastic dorsal root ganglion; spinal ganglion hyperplasia
Parent terms: is a enlarged dorsal root ganglion
